# OBFC1

Organism: Homo sapiens
Source: Enrichr library BioPlex 2017
Set type: proteins that physically interact with the named protein or belong to its complex
Resource: http://bioplex.hms.harvard.edu/

Genes (28):
- GRN (granulin precursor)
- USP4 (ubiquitin specific peptidase 4)
- USP33 (ubiquitin specific peptidase 33)
- ACTR3C (actin related protein 3C)
- ORC2 (origin recognition complex subunit 2)
- OGA (O-GlcNAcase)
- NSMCE1 (NSE1 component of SMC5/6 complex)
- CTC1 (CST telomere replication complex component 1)
- USP47 (ubiquitin specific peptidase 47)
- GMNN (geminin DNA replication inhibitor)
- CACNG5 (calcium voltage-gated channel auxiliary subunit gamma 5)
- HNRNPF (heterogeneous nuclear ribonucleoprotein F)
- SMC5 (structural maintenance of chromosomes 5)
- TEN1 (TEN1 subunit of CST complex)
- SMC6 (structural maintenance of chromosomes 6)
- LDLRAP1 (low density lipoprotein receptor adaptor protein 1)
- KIF3A (kinesin family member 3A)
- PRIM1 (DNA primase subunit 1)
- CNPY2 (canopy FGF signaling regulator 2)
- ORC3 (origin recognition complex subunit 3)
- TIMCC (TIM double twin CX3C motif chaperone)
- USP15 (ubiquitin specific peptidase 15)
- LRWD1 (leucine rich repeats and WD repeat domain containing 1)
- SPECC1L (sperm antigen with calponin homology and coiled-coil domains 1 like)
- SMCO3 (single-pass membrane protein with coiled-coil domains 3)
- TFAP4 (transcription factor AP-4)
- NSMCE3 (NSE3 component of SMC5/6 complex)
- POLA2 (DNA polymerase alpha 2, accessory subunit)
